Organism: Homo sapiens
Source: Harmonizome dataset DisGeNET Gene-Disease Associations
Set type: disease
Association: gene-disease associations curated from genetic association studies
Measurement: genetic association by data aggregation from genome-wide association and other genetic association studies

Genes (35):
B3GLCT, CDH2, CENPF, CRPPA, CYP1B1, DNAJB1, FKRP, FKTN, FLNA, FOXC1, FOXD3, FOXE3, HDAC9, KERA, LARGE1, NCAPG2, NDP, NECTIN1, OAF, PAX1, PAX3, PAX6, PITX2, PITX3, POMT1,
POMT2, RB1, RBL2, SHOX, SLC4A11, SOSTDC1, SOX3, TFAP2A, TRIM44, WDR37

Set: Irido-Corneo-Trabecular Dysgenesis (Disorder)
Link: https://www.disgenet.org/browser/0/1/0/C0344559
